Organism: Homo sapiens
Source: Harmonizome dataset HuGE Navigator Gene-Phenotype Associations
Set type: phenotype
Association: gene-phenotype associations by automated GWAS curation
Measurement: genetic association by text-mining

Genes (105):
SOD2, ERCC5, KIR3DL3, PDGFRB, TYMS, HLA-C, TNF, NRAS, CYP2E1, KIR2DS5, TAP1, KIR2DL2, CHIT1, FCGR2A, ASXL1, XRCC1, HLA-DRB4, TLR2, ETV6, BCORL1, KIR2DL4, KMT2A, CYP3A5, VDR, CYP2C19,
HFE, KIR2DS1, CTLA4, HLA-DQA1, CALR, KRAS, CXCL8, ABL1, KIR3DL2, ERCC2, CEBPA, FLT3, MPO, LTA, WRN, WT1, PARP1, DNMT3A, RAD51, NBN, CYP1B1, XPA, CYP2D6, PDGFRA, ABCB1,
NPM1, APEX1, MGMT, DCK, KIR2DS3, KIR2DL5A, PML, EPHX1, ERCC1, SULT1A1, SETBP1, CSF3R, RUNX1, GSTA1, RAD50, NAT2, XRCC5, GSTP1, KIR3DS1, IRF8, BCOR, GATA1, HLA-DQB1, MDM2, FAS,
TLR4, HLA-B, KIR2DL3, JAK2, GSTM1, MTHFR, HLA-DRB1, MEFV, KIR2DL1, GSTT1, IL10, IDH1, HLA-A, KIR2DS4, TAP2, CBL, NQO1, TP53, HLA-DPB1, CXCL12, IDH2, CYP3A4, TET2, ARHGAP26, ATM,
KIR2DS2, IL6, CYP1A1, KIT, TLX1

Gene set: Leukemia, Myeloid
